GO term: phosphatidylinositol phosphate binding
Species: Homo sapiens
Database: Gene Ontology annotations
Description: Binding to phosphatidylinositol phosphate.
Identifier: GO:1901981
Parent terms: is a phospholipid binding
Child terms with annotated genes: phosphatidylinositol-4,5-bisphosphate binding (85); phosphatidylinositol-3,4,5-trisphosphate binding (41); phosphatidylinositol-5-phosphate binding (20); phosphatidylinositol-3-phosphate binding (47); phosphatidylinositol-4-phosphate binding (31); phosphatidylinositol-3,5-bisphosphate binding (32)
Aspect: molecular function
Evidence codes: IBA biological aspect of ancestor; IDA direct assay; IEA electronic annotation; ISS sequence or structural similarity; TAS traceable author statement

Genes annotated directly (9):
- ANKFY1 (ankyrin repeat and FYVE domain containing 1): enables, IDA PMID:15328530
- DENND1A (DENN domain containing 1A): enables, ISS; IBA
- GAP43 (growth associated protein 43): enables, IBA; IEA
- NLRP3 (NLR family pyrin domain containing 3): enables, IDA PMID:34554188
- PLEKHN1 (pleckstrin homology domain containing N1): enables, IDA PMID:18191643; IBA
- RNF34 (ring finger protein 34): enables, IDA PMID:15069192
- RPH3A (rabphilin 3A): enables, TAS PMID:10099709
- SNX11 (sorting nexin 11): enables, IDA PMID:23615901; IBA
- WDR45 (WD repeat domain 45): enables, IDA PMID:28561066

Genes annotated directly: enables, IEA (7):
- ARHGAP32 (Rho GTPase activating protein 32)
- FGD2 (FYVE, RhoGEF and PH domain containing 2)
- PHLDA1 (pleckstrin homology like domain family A member 1)
- PHLDA2 (pleckstrin homology like domain family A member 2)
- PHLDA3 (pleckstrin homology like domain family A member 3)
- PLCD1 (phospholipase C delta 1)
- SNX3 (sorting nexin 3)

Genes annotated directly: enables, IBA (14):
DENND1B, DENND1C, HIP1, HIP1R, RCSD1, RUBCN, RUBCNL, SNX10, SNX20, SNX21, SNX22, SNX24, WASHC2A, WASHC2C

Complexes and other annotated entities (1):
- ESCRT-III complex: enables, IDA PMID:15632132

Further genes annotated to more specific terms (153):
PFN1, ALOX15, SESTD1, ATG2A, FUNDC2, FRMPD4, TTPAL, CGAS, KCNJ3, ANXA2, PLEKHA4, RAG2, KRIT1, STING1, ZFYVE19, TPCN2, FERMT2, SYT10, SLC9A1, TECPR1, FCHO2, SNX5, SNX27, PIKFYVE, VILL,
VPS36, ARHGAP9, AMER2, FZD7, RAB35, SNX19, SNX12, KCNJ1, ARAP2, SYT9, GSDME, SYTL2, HCN1, AVIL, PLCB1, KCNJ2, SCIN, FLII, ZFYVE26, CHMP3, DEFB4A, RUFY4, WIPI1, EXOC7, GBF1,
GRAMD2A, BBS5, PLEKHA8, SNAP91, SYT5, TULP1, TOM1, ARAP3, ZFYVE28, IQGAP1, SAP30L, NRGN, TTPA, OGT, GSDMC, LDLRAP1, OSBP, PLEKHF1, ADAP1, DNM1, CERT1, RBSN, DAPP1, GOLPH3, PLA2G4A,
VPS13B, ANXA8, GOLPH3L, TULP3, ZFYVE16, MAPKAP1, OSBPL5, MYO1G, SNX18, PLA2G4E, FCHSD2, DAB2IP, TWF2, SH3PXD2B, WDR45B, GSDMB, CAPG, BTK, ATG2B, OSBPL2, ATP13A2, ADAP2, LANCL2, MARK1, NCF4,
SYT1, ARFIP2, GSN, OBSCN, KCNQ1, KIF16B, IQGAP2, MTSS2, VEPH1, PLEK2, SNX14, AKT1, PFN2, ACAP2, CLVS1, VIL1, PICALM, GSDMA, COMMD1, JPH2, MYO1B, PLEKHA5, PARD3, MYO10, GSDMD,
SNX13, FCHSD1, SYT7, SNX4, ARAP1, ZFYVE1, SDCBP2, OSBPL8, TIRAP, CLVS2, WIPI2, PIRT, GAB2, EXOC1, RACGAP1, SDCBP, PLEKHA3, TRPM3, ARFIP1, PLEKHB2, TPCN1, ACTN2, SVIL, DNM2, AMER1,
CYTH3, TWF1, PLCZ1
